Early infantile epileptic encephalopathy ORPHA:1934
Homo sapiens, Enrichr library Orphanet Augmented 2021

Set type: genes associated with a disease
Resource: http://www.orphadata.org/

Genes (116):
- BRINP2 (BMP/retinoic acid inducible neural specific 2)
- NEUROD2 (neuronal differentiation 2)
- SYN1 (synapsin I)
- SCN2A (sodium voltage-gated channel alpha subunit 2)
- GRM5 (glutamate metabotropic receptor 5)
- LY6H (lymphocyte antigen 6 family member H)
- ACTL6B (actin like 6B)
- DMXL2 (Dmx like 2)
- CAMK2A (calcium/calmodulin dependent protein kinase II alpha)
- CELF3 (CUGBP Elav-like family member 3)
- TPPP (tubulin polymerization promoting protein)
- MAPK8IP2 (mitogen-activated protein kinase 8 interacting protein 2)
- VSTM2B (V-set and transmembrane domain containing 2B)
- SYT4 (synaptotagmin 4)
- PIGP (phosphatidylinositol glycan anchor biosynthesis class P)
- PIGQ (phosphatidylinositol glycan anchor biosynthesis class Q)
- NPTXR (neuronal pentraxin receptor)
- TMEM151A (transmembrane protein 151A)
- SLC12A5 (solute carrier family 12 member 5)
- SPTBN4 (spectrin beta, non-erythrocytic 4)
- ADGRA1 (adhesion G protein-coupled receptor A1)
- PRRT2 (proline rich transmembrane protein 2)
- PACS2 (phosphofurin acidic cluster sorting protein 2)
- SYNPR (synaptoporin)
- HTR5A (5-hydroxytryptamine receptor 5A)
- CPLX2 (complexin 2)
- SYP (synaptophysin)
- SLC6A1 (solute carrier family 6 member 1)
- SLC32A1 (solute carrier family 32 member 1)
- SCN1B (sodium voltage-gated channel beta subunit 1)
- TMEM151B (transmembrane protein 151B)
- SH3GL2 (SH3 domain containing GRB2 like 2, endophilin A1)
- NACAD (NAC alpha domain containing)
- TTBK1 (tau tubulin kinase 1)
- CNTN2 (contactin 2)
- GFAP (glial fibrillary acidic protein)
- NCAN (neurocan)
- TTC9B (tetratricopeptide repeat domain 9B)
- UNC13A (unc-13 homolog A)
- ARX (aristaless related homeobox)
- HRH3 (histamine receptor H3)
- CACNA1B (calcium voltage-gated channel subunit alpha1 B)
- PHYHIP (phytanoyl-CoA 2-hydroxylase interacting protein)
- SLC8A2 (solute carrier family 8 member A2)
- NYAP1 (neuronal tyrosine phosphorylated phosphoinositide-3-kinase adaptor 1)
- KCNA1 (potassium voltage-gated channel subfamily A member 1)
- LRRTM3 (leucine rich repeat transmembrane neuronal 3)
- SLITRK1 (SLIT and NTRK like family member 1)
- STX1B (syntaxin 1B)
- STMN4 (stathmin 4)
- TMEM179 (transmembrane protein 179)
- NDRG4 (NDRG family member 4)
- ELAVL3 (ELAV like RNA binding protein 3)
- MMD2 (monocyte to macrophage differentiation associated 2)
- ST8SIA3 (ST8 alpha-N-acetyl-neuraminide alpha-2,8-sialyltransferase 3)
- DNM1 (dynamin 1)
- CALY (calcyon neuron specific vesicular protein)
- GABRA1 (gamma-aminobutyric acid type A receptor subunit alpha1)
- SIK1 (salt inducible kinase 1)
- LRRC4B (leucine rich repeat containing 4B)
- TRIM8 (tripartite motif containing 8)
- CHD5 (chromodomain helicase DNA binding protein 5)
- NSG2 (neuronal vesicle trafficking associated 2)
- GAD2 (glutamate decarboxylase 2)
- KLC1 (kinesin light chain 1)
- KCNJ9 (potassium inwardly rectifying channel subfamily J member 9)
- CASK (calcium/calmodulin dependent serine protein kinase)
- LGI3 (leucine rich repeat LGI family member 3)
- APC2 (APC regulator of Wnt signaling pathway 2)
- SNAP25 (synaptosome associated protein 25)
- AMER2 (APC membrane recruitment protein 2)
- GRIN1 (glutamate ionotropic receptor NMDA type subunit 1)
- PNKP (polynucleotide kinase 3'-phosphatase)
- GDI1 (GDP dissociation inhibitor 1)
- BRSK1 (BR serine/threonine kinase 1)
- SLC1A2 (solute carrier family 1 member 2)
- BSN (bassoon presynaptic cytomatrix protein)
- C11orf87 (chromosome 11 open reading frame 87)
- STXBP1 (syntaxin binding protein 1)
- SRCIN1 (SRC kinase signaling inhibitor 1)
- NEUROD6 (neuronal differentiation 6)
- FAIM2 (Fas apoptotic inhibitory molecule 2)
- CLVS2 (clavesin 2)
- ABCC8 (ATP binding cassette subfamily C member 8)
- MAPT (microtubule associated protein tau)
- SLC25A22 (solute carrier family 25 member 22)
- MAPK8IP1 (mitogen-activated protein kinase 8 interacting protein 1)
- TMEM59L (transmembrane protein 59 like)
- CA10 (carbonic anhydrase 10 (inactive))
- TCEAL6 (transcription elongation factor A like 6)
- CELF4 (CUGBP Elav-like family member 4)
- PPFIA2 (PPFI scaffold protein A2)
- APLP1 (amyloid beta precursor like protein 1)
- DIRAS2 (DIRAS family GTPase 2)
- OPCML (opioid binding protein/cell adhesion molecule like)
- PSD2 (pleckstrin and Sec7 domain containing 2)
- GABRG2 (gamma-aminobutyric acid type A receptor subunit gamma2)
- CDK5R2 (cyclin dependent kinase 5 regulatory subunit 2)
- SNCB (synuclein beta)
- CDKL5 (cyclin dependent kinase like 5)
- SCRT1 (scratch family transcriptional repressor 1)
- KCNC1 (potassium voltage-gated channel subfamily C member 1)
- HAPLN2 (hyaluronan and proteoglycan link protein 2)
- CACNG3 (calcium voltage-gated channel auxiliary subunit gamma 3)
- BRSK2 (BR serine/threonine kinase 2)
- SNAP91 (synaptosome associated protein 91)
- GNAO1 (G protein subunit alpha o1)
- HPCA (hippocalcin)
- ATP2B3 (ATPase plasma membrane Ca2+ transporting 3)
- CRHR1 (corticotropin releasing hormone receptor 1)
- GRIA2 (glutamate ionotropic receptor AMPA type subunit 2)
- CASKIN1 (CASK interacting protein 1)
- ASTN1 (astrotactin 1)
- CELF5 (CUGBP Elav-like family member 5)
- CDH22 (cadherin 22)
- KIF1B (kinesin family member 1B)
